GO term: atrial cardiac muscle cell action potential
Species: Canis lupus familiaris
Database: Gene Ontology annotations
Description: An action potential that occurs in an atrial cardiac muscle cell.
Identifier: GO:0086014
Parent terms: is a cardiac muscle cell action potential involved in contraction; part of atrial cardiac muscle cell to AV node cell signaling
Child terms with annotated genes: membrane depolarization during atrial cardiac muscle cell action potential (2); membrane repolarization during atrial cardiac muscle cell action potential (2)
Aspect: biological process
Evidence codes: IEA electronic annotation

Genes annotated directly: involved in, IEA (5):
KCNA5, KCNE5, KCNQ1, SCN3B, SCN5A

Further genes annotated to more specific terms (1):
CACNB2
